Organism: Homo sapiens
Source: Harmonizome dataset GeneRIF Biological Term Annotations
Set type: biological term
Association: gene-biological term associations from literature-supported statements describing functions of genes
Measurement: association by literature curation

Genes (24):
- PLCB2 (phospholipase C beta 2)
- LNX2 (ligand of numb-protein X 2)
- PPBP (pro-platelet basic protein)
- AQP9 (aquaporin 9)
- F5 (coagulation factor V)
- TLR2 (toll like receptor 2)
- IL6 (interleukin 6)
- IL1A (interleukin 1 alpha)
- TNNT2 (troponin T2, cardiac type)
- ITGA2B (integrin subunit alpha 2b)
- GP1BA (glycoprotein Ib platelet subunit alpha)
- IFNG (interferon gamma)
- VWF (von Willebrand factor)
- CXCL8 (C-X-C motif chemokine ligand 8)
- ITGB3 (integrin subunit beta 3)
- F2 (coagulation factor II, thrombin)
- S100A11 (S100 calcium binding protein A11)
- FCGR2A (Fc gamma receptor IIa)
- TNNI3 (troponin I3, cardiac type)
- CRLS1 (cardiolipin synthase 1)
- TNF (tumor necrosis factor)
- LBP (lipopolysaccharide binding protein)
- CRP (C-reactive protein)
- LNX1 (ligand of numb-protein X 1)

Gene set: endocarditis
A heart disease involving non-infectious inflammation of the endocardium (inner layer of the heart).. Inflammation of the inner lining of the heart (ENDOCARDIUM), the continuous membrane lining the four chambers and HEART VALVES. It is often caused by microorganisms including bacteria, viruses, fungi, and rickettsiae. Left untreated, endocarditis can damage heart valves and become life-threatening.|Inflammation of the endocardium. (Experimental Factor Ontology, EFO_0000465)
